Organism: Schizosaccharomyces pombe
Source: PomBase single-locus phenotype annotations

Genes whose perturbation gives this phenotype (4):
- swi6 (heterochromatin (HP1) family chromodomain protein Swi6): swi6delta (deletion, Chromatin immunoprecipitation experiment) PMID:26438724
- clr4 (histone lysine H3-K9 methyltransferase (Suv39) Clr4): clr4delta (deletion, reporter gene assay) PMID:24013502
- bdf2 (bromodomain-containing protein): bdf2delta (deletion, reporter gene assay) PMID:24013502
- epe1 (Jmjc domain-containing protein Epe1): epe1delta (deletion, reporter gene assay) PMID:24013502

Phenotype: heterochromatin assembly beyond boundary element IRC1R
A cellular process phenotype observed in the vegetative growth phase of the life cycle in which heterochromatin is assembled over a larger region near the centromere than normal, such that it extends beyond the IRC1R boundary element.
Identifier: FYPO:0003045
Synonyms: heterochromatin assembly beyond boundary element IRC1R during vegetative growth; heterochromatin formation beyond boundary element IRC1R
Parent terms: is a increased spatial extent of centromeric heterochromatin assembly
